# X-linked intellectual disability-limb spasticity-retinal dystrophy-diabetes insipidus syndrome

Organism: Homo sapiens
Source: GenCC gene-disease validity submissions

Genes (1):
- PRPS1 (phosphoribosyl pyrophosphate synthetase 1): supportive (x-linked, Orphanet) PMID:24961627

Identifier: MONDO:0018495
